Gene list: ATR
Species: Homo sapiens
Database: Harmonizome dataset NURSA Protein-Protein Interactions
Description: ATR serine/threonine kinase. The protein encoded by this gene belongs the PI3/PI4-kinase family, and is most closely related to ATM, a protein kinase encoded by the gene mutated in ataxia telangiectasia. This protein and ATM share similarity with Schizosaccharomyces pombe rad3, a cell cycle checkpoint gene required for cell cycle arrest and DNA damage repair in response to DNA damage. This kinase has been shown to phosphorylate checkpoint kinase CHK1, checkpoint proteins RAD17, and RAD9, as well as tumor suppressor protein BRCA1. Mutations of this gene are associated with Seckel syndrome. An alternatively spliced transcript variant of this gene has been reported, however, its full length nature is not known. Transcript variants utilizing alternative polyA sites exist. [provided by RefSeq, Jul 2008] (NCBI Entrez Gene Database, 545)
Link: http://www.ncbi.nlm.nih.gov/gene/545
Set type: interacting protein
Association: protein-protein associations by co-occurrence of proteins in complexes recovered using IP-MS
Measurement: protein complex by immuno-precipitation followed by mass spectrometry

Genes (4):
XPO4, ATRIP, SFN, PTBP2
